histone H3K14 ubiquitin ligase activity
Candida parapsilosis CDC317, Gene Ontology annotations

Catalysis of the transfer of a ubiquitin molecule to histone 3 at the lysine-14 residue.

Identifier: GO:0140851
Synonyms: histone H3-K14 ubiquitin ligase activity; histone ubiquitin ligase activity (H3-K14 specific)
Parent terms: is a histone H3 ubiquitin ligase activity
Aspect: molecular function
Evidence codes: IEA electronic annotation

Genes annotated directly (1):
- HRT1 (SCF ubiquitin ligase complex subunit): enables, IEA
